Organism: Homo sapiens
Source: Enrichr library CellMarker 2024
Set type: marker genes of a cell type
Resource: http://bio-bigdata.hrbmu.edu.cn/CellMarker/

Genes (13):
- CLEC14A (C-type lectin domain containing 14A)
- SLC12A2 (solute carrier family 12 member 2)
- CDH5 (cadherin 5)
- VWF (von Willebrand factor)
- CSF3 (colony stimulating factor 3)
- CLDN5 (claudin 5)
- EGFL7 (EGF like domain multiple 7)
- TFF3 (trefoil factor 3)
- CD74 (CD74 molecule)
- PHLDA1 (pleckstrin homology like domain family A member 1)
- SERPINE1 (serpin family E member 1)
- ERG (ETS transcription factor ERG)
- PECAM1 (platelet and endothelial cell adhesion molecule 1)

Set: Endothelial Cell Skin Human
